Organism: Homo sapiens
Source: Probes & Drugs

Targets (5):
- PIK3C3 (phosphatidylinositol 3-kinase catalytic subunit type 3): inhibitor; biochemical pActivity 7.39
- PIK3CA (phosphatidylinositol-4,5-bisphosphate 3-kinase catalytic subunit alpha): biochemical pActivity 5.8
- PIK3CB (phosphatidylinositol-4,5-bisphosphate 3-kinase catalytic subunit beta): inhibitor; biochemical pActivity 7.94; cellular pActivity 7.89
- PIK3CD (phosphatidylinositol-4,5-bisphosphate 3-kinase catalytic subunit delta): biochemical pActivity 7.51
- PIK3CG (phosphatidylinositol-4,5-bisphosphate 3-kinase catalytic subunit gamma): biochemical pActivity 6.3

Compound: GSK2347225
